Organism: Macaca mulatta
Source: Gene Ontology annotations
Aspect: biological process
Evidence codes: IEA electronic annotation

Genes annotated directly (2):
- SIX1 (SIX homeobox 1): involved in, IEA
- SIX4 (SIX homeobox 4): involved in, IEA

GO term: regulation of branch elongation involved in ureteric bud branching
Any process that modulates the frequency, rate or extent of branch elongation involved in ureteric bud branching, the growth of a branch of the ureteric bud along its axis.
Identifier: GO:0072095
Parent terms: is a regulation of developmental growth
Regulates: regulates branch elongation involved in ureteric bud branching
